# AT5G47660 binding targets (part 2 of 2)

Organism: Arabidopsis thaliana
Source: Plant Cistrome DAP-seq (O'Malley et al. 2016)
Assay: DAP-seq on PCR-amplified, unmethylated leaf genomic DNA
Peaks: 12711
Target rule: peak summit from 1,000 bp upstream to 200 bp downstream of the gene start

Genes with a peak near their start, continued:
AT5G39960, HB25, RbcX1, BRS1, AT3G53390, AT2G21850, COL3, AT5G17570, AT1G20925, ENODL20, AT2G25190, ORP1D, IQD18, AT5G06480, CFM3B, UMAMIT27, CEV1, ACHT4, AT1G36675, AT4G11521, AT5G24316, AT3G57990, Mfl1, AT3G27390, AT3G07115,
AT5G26622, XT1, WSIP2, BSK8, AT1G22960, TET9, AT1G49830, AT5G27880, AT4G11810, NPSN13, AT1G14455, AT5G47060, AT4G22235, TOM40, YUC9, AT2G44130, AT1G10385, AT5G50780, AT3G03280, AT5G28610, AT3G44785, AT1G74240, NUDT11, AT1G20640, AT3G54190,
GSTU22, GDI1, AT3G19990, AT1G80280, MAF1, AT4G26630, EMF1, AT4G10930, AT5G27495, AT5G22780, AT1G78460, RCF3, AT1G47450, AT4G23000, APTX, AT5G09463, TIC55-II, HSP60, AT3G18410, AT4G08410, AT1G08340, AT1G51645, AT5G05320, AT4G35510, RBP31,
CPL1, AT3G13010, AT3G06570, AT1G72860, AT2G16835, IRE1A, AT1G52420, AT1G62320, AT5G61520, AT3G30247, MIR399c, TET13, MIR391, AT1G20880, UMAMIT31, AT5G27730, AT3G11950, PAP13, FBH2, AT5G56420, AT4G34730, AT1G49980, AT2G21420, ROPGEF1, CRK6,
AT3G11120, MAKR2, AT1G30090, ECT9, AT5G05190, AT5G50090, MBD11, RALFL21, AT5G45850, CPZ, MAPKKK19, AT4G22730, CZF1, AT1G30640, AT3G07670, RGE1, AT1G22010, AT1G31163, AT2G01680, TYRDC, ATGRIP, AT1G25682, UBP21, AT2G43880, AT4G00872,
AT5G41670, AT1G68730, ASP1, WOX11, TUB1, AT3G51290, ATS1, AT1G52720, CHR40, AT2G41050, PRT6, CBSX3, AT1G24000, AT5G66550, NRAMP6, ALIS5, AT2G40995, PUX2, AT3G28520, MAPKKK7, CP29, AT1G53010, AT2G33845, NHL12, CIPK23,
cpHsc70-2, AT1G29530, EDS5, AT4G00940, AT3G59300, AT1G21560, AT3G54200, AT5G60050, AT3G08610, AT1G03010, IQD14, AT2G34910, KIN10, AT3G27570, AT3G27360, AT3G10526, AT4G11910, AT5G48630, CYP706A5, AT5G35735, AT5G55560, SERK4, AT1G27040, ZFP4, AT3G28190,
AT3G04854, GGP1, AT4G23470, AT3G46890, ACA8, AT2G45100, MYC2, PYL1, LCR31, AT4G25790, AT1G04990, AT2G44304, AT5G02940, CDF2, MGP, AT2G40510, AT1G16930, WOX10, AT5G27606, SKS6, CYP703A2, AT1G64870, AT1G51550, AT4G33930, AT3G43950,
RGA1, AT1G17255, AT1G09250, AT1G02590, AT1G49952, CYP81K2, BT5, DMP1, AT3G02650, AT2G26850, AT1G30320, SPL12, AT5G20810, AT4G39170, AT3G58200, AT5G26805, QRT3, AT2G41670, AT3G50560, KNU, AT2G46620, GBF2, HIK, AT3G61680, GPS1,
GRI, AT3G16560, AT1G12030, AT1G75050, AT3G57350, AT5G02640, AT5G03220, AT3G50650, ZF1, UMAMIT26, AT3G21330, AT1G02960, AT5G44220, AT2G10537, CYP72A9, AT5G26190, AT3G07120, AT2G15960, AT1G62770, AT3G08960, AT1G55630, ENDO5, AT4G30790, AT1G21323, RAN1,
PAP20, CYP71A15, PTR5, EPC1, AGL80, AT3G10040, MBD6, AT4G34588, AT5G36260, SUC5, AT5G48560, MYB89, CW7, AT4G23460, AT5G24890, AT5G45950, AT1G76110, JRG21, AT1G25472, AT5G17830, AT2G10940, SOL1, AT5G24355, TBL39, AT3G14820,
AT4G20250, AT5G60820, MIOX1, AT2G41225, AT2G21130, AT5G42895, AT1G14190, GS2, AT5G50361, AT5G63145, EPS1, XRCC4, AT1G05170, AT1G80930, SPL, EXL7, AT2G05330, NADK2, AT3G28490, AT3G12620, AUF2, ROC7, LCR15, LECRKA4.3, VLN3,
ATBETAFRUCT4, AT1G10530, RLP35, AT5G41660, GFA2, bZIP70, VIK, AT2G13542, AT3G24700, AT2G21300, MUR4, AT5G16070, AT3G63020, AT1G61840, BOP2, AT1G78865, HAT1, AT4G09150, ROH1, AT1G10880, AT2G27940, AT3G10113, TGA10, OTP51, AT2G32310,
AT4G36052, AT1G12630, BSK5, PTR3, ABCG30, ETC2, AT5G26630, AT1G04300, TRM28, AT1G29785, AT3G04640, AT5G38830, AT1G27220, AT5G52882, AT1G47830, AT5G58340, AOX1D, AT3G47250, AT1G11112, AT4G26485, AT5G07770, BCAT7, PAL1, BSL1, AT1G02890,
AT3G18180, AT5G19240, SEC15A, AT2G16005, ARK2, AT4G11560, AT3G49650, AT1G50575, AT4G38860, GALK, AT5G10560, AT5G51570, AT4G12990, AT1G53690, AT3G07310, WAK2, AT4G38370, J20, AT1G04330, AT5G26740, AT2G24440, AT2G30160, SYP52, CYCA3;3, DPBF2,
PLC1, AT5G58930, MYB22, PARP1, ATPK7, AT4G23680, AT5G57181, ADA2A, ARL1, AT3G43540, AT1G72780, HSFA8, AT1G22720, AT2G47320, AT5G35732, AT1G20967, TCP14, AT5G07030, AT2G17845, CPK31, SUVH1, AT4G19645, AT4G28690, AT2G45540, BETAG4,
AT1G32928, AT5G18245, AT1G70960, GHS1, UGT73B1, AT3G49520, NF-YB5, AT1G36510, HEMD, MYC4, SCPL27, AT4G14403, AT2G19050, CRU2, AT5G56075, AT4G11610, AT5G61400, KRP2, AT3G30380, WRKY71, AT5G65170, PHB, AT2G40435, MLO1, AT5G10625,
AT4G23840, SINAT2, AT2G13430, POR C, AT2G17540, AT1G29630, AT3G50720, AT4G09860, CARA, LON2, GDPD2, LYK3, AT1G45207, AT1G74470, CRF1, AT5G19700, AT2G20400, AT1G42960, HAG1, AT3G51870, AT5G20370, AR781, AT3G45638, AT4G22250, AT5G49540,
GA20OX1, EMB1030, CPK13, MIR776, emb2394, AT2G32240, AT5G43180, ARF13, HVA22J, AGL81, AT2G47280, AOC1, AT4G01150, AT1G72220, AT1G77750, RABA1b, MEF9, AT1G32740, AT2G37500, LEJ1, AT5G49250, AT2G01310, AT3G23080, JAL22, PDV1,
BXL2, AT4G37210, AT3G45080, AT3G46860, IAA18, MYB73, AT2G22482, PPC2, AT1G02420, AT2G22960, COBL10, AT5G14700, AT4G27870, AT4G02325, AT2G40120, FBH1, AT2G06960, UEV1D-4, ATBCAT-5, AT3G13880, AT1G79600, AT3G54060, AT1G69818, chr31, CLE22,
AT2G22600, AT3G24240, AT5G15280, AT5G05300, SNF7.2, AT3G57470, AT3G50380, SDT, AT2G01300, PRHA, MRE11, AT5G47590, AT4G13360, AT4G35720, AT1G19025, AT1G76720, CYP71A18, AT4G39050, NUDT18, AT1G44940, AT1G28770, AT4G13690, AT4G04745, AT2G30000, ABCG35,
AT5G36230, AT1G67025, AT5G05310, AT2G38090, scpl36, AT1G30455, AT1G49420, AT2G30780, EDM2, AT5G44730, AT2G46535, BRG3, ABR1, AT1G67180, AT5G65274, AT5G18260, HUB2, GLR1.3, AT1G11125, AT5G64735, AUG4, GILT, GAE6, AT3G25030, AT2G39980,
MYB55, AT1G66420, CPD, AT4G10280, AT1G55260, AT3G48180, FRB1, RPT4A, AT1G23150, CAM5, AT1G66070, TRIP-1, AT3G20340, AT3G15860, AGL46, PXY, EXO70H7, BRXL4, AT3G23650, AT5G46520, AT1G76880, SDE3, RPS5A, EMB2083, AT4G22940,
AT1G53040, YAB2, AT3G49142, MYB16, AT2G19790, DGL, AT1G47655, AT1G30016, TRM23, AT1G07170, GolS7, AT4G01020, AT4G14980, ACD2, MAPKKK16, AT4G11100, AT1G61400, PMM, AT5G42640, AT5G39220, AGP23, PID, PAN, DES1, AT5G49370,
UMAMIT29, NOXY2, AT5G27440, AT3G13650, AT3G48450, AT1G52300, SNL3, GSTF5, HON4, CYP5, AT4G02450, AT1G50140, AT5G42220, ARI15, AT5G19590, AT4G21216, ALA1, AT4G10500, SHT, AT1G66860, AT1G66630, AT4G13820, AT5G57210, GH9B8, AT3G21490,
AT5G18740, APG8A, PCFS4, AGL31, AT1G67780, AT5G47930, AT5G43460, LBD29, ERD7, CRK38, MYB118, FIE, RSH3, EMB93, AT5G43066, AT5G26620, SIP2, AT3G59926, PYD1, AT2G44670, AT4G39360, CYT1, CAK4, AT2G42960, AT2G22821,
ALC, AT1G80940, AT1G64300, SPC98, PAP7, NdhM, AT3G55795, AT1G67310, AT3G06200, AT2G37362, AT1G16940, AT3G03790, AT2G42080, TRXF1, AT3G42850, SCPL13, AT5G44572, AT3G46380, AT3G11402, AT4G08240, AT3G52990, AT3G44570, AT2G17295, AT1G53710, AT2G44940,
AT4G08039, AT4G12617, AT3G03828, AT1G19620, AT4G24170, AT1G29670, PRA1.G2, RPL27, LBD32, AT4G32600, AT5G34829, AT5G45475, AT4G20320, AT1G29660, TUB5, TLP11, AT2G26120, AT1G18470, AT3G53940, AT1G13390, AT5G41680, RBOHA, AT3G10030, ATBET12, AT4G14420,
MIR167c, AT3G61700, AT4G26180, AT5G11600, AT5G59110, AT5G44860, AT1G24300, AT2G30670, AT5G01380, Fes1C, NCED6, AT5G24370, AT1G29950, TOC64-V, AGL78, AT4G05018, GPT1, AT1G77610, AT1G10780, AT3G58165, AT1G67250, FAD2, AT2G27330, AT4G18180, TL29,
AT1G27520, TET17, AT4G10970, PH1, MIR393b, PTAC3, AT4G36590, AT5G65320, AT1G69070, AT1G35516, AT3G04650, AT1G04171, AT2G06095, AT3G62710, AT1G80550, AT3G51075, AT3G04860, AT5G11940, AT5G47710, AT3G13240, GSL12, AT3G51020, AT4G04190, AT4G03827, CYP702A3,
AT3G60670, AT4G08330, PERK11, AT5G43770, DEL2, P1R3, CYP710A4, AT3G45443, NAC080, AT1G67792, AT3G26935, AT4G22870, AtSPO22, LSH9, AT2G22620, AT1G15490, BBX10, AT1G61670, TBL25, PNG1, SCPL45, KP1, AT2G24800, AT1G11550, CLASP,
AT3G49770, AT2G43865, AT5G04600, WRKY24, AT4G26370, AT3G13990, AT2G21680, AT1G08870, APX5, AT3G15900, GUT15, RGF4, AT4G08869, IAA9, RLK902, TIP4;1, MAA3, AT5G66810, AT5G34871, AT5G44770, NANA, PnsL2, RDUF2, AT3G47200, AT3G55810,
PDX1.2, UGT84A1, BSL3, SDG38, CLE7, AT1G49960, sks9, AT2G43550, NIT4, XTH10, MGT10, AT1G35630, AT4G17453, AT2G05260, AT3G45160, AT1G70985, AT3G57250, AT2G32350, cwINV4, AT5G38180, AT5G24070, ABO3, AT2G02060, AT3G05620, AT2G40580,
AT3G28480, AT2G14846, AMT1;4, AT3G14380, AT4G01455, PGI1, AT2G01690, AT5G56480, AT4G11170, AT1G71710, SNL4, AT5G51140, AT5G57790, BPC6, AT2G01800, MYB107, RTFL2, SK 11, RALFL24, AT1G05780, AT5G40490, AT3G29180, AT5G41170, NUC-L2, BBM,
AT1G61270, ROL5, AT1G25240, ATLP-1, SCRL23, ATK2, AT3G06142, EMB2656, EMB2762, RBK2, ATA1, NIT2, AT1G23650, MIR165b, Cpn60beta2, HMG2, PYD4, AT1G62070, AT4G26225, EMB506, AT2G28671, AT2G25970, AT3G54040, AT2G25735, AT5G34882,
AT3G30460, SCI1, AT3G50925, PPI1, AT1G26270, AT5G25580, STP11, AT5G20460, LETM2, INT4, AT5G44230, AT5G41900, TH8, NAC073, AT3G52250, AT1G50590, AT5G26290, AT2G46930, AT1G21930, NRPB8B, AT3G03970, AT4G29710, AT1G11410, AT4G23370, AT3G58570,
MAP65-4, KCR2, AT2G41475, AT2G47960, AT5G64320, AT1G64065, CYP88A3, RR3, AT3G43260, AT5G57200, BRL1, AT1G75420, AT1G13755, AT1G77800, LUP5, AT5G54360, AT2G33793, AT3G48140, AT5G41612, PAG1, AT1G64235, ASHH4, AT2G22750, GAPC2, FAP1,
THY-1, AT3G32036, AT3G44330, AT5G42110, AT5G24352, AT3G50685, AT1G36732, AT5G44000, AT1G49610, AT4G23950, AT2G22720, AT3G46490, AT1G67340, AT4G00130, RBP-DR1, GATA12, AT4G18440, AT1G06270, AT4G32375, AT1G17930, NF-YC11, MIR168a, AT1G78400, RHD2, EXPA6,
LAZ5, AGP31, AT3G57020, AT-HF, JMT, UNE10, AT3G06435, AT3G05540, AT5G09462, AT1G08240, AT4G29035, AT1G32030, AT3G57958, MGDC, AT4G27580, AT1G53380, AT5G62800, OMT1, CDI, AT2G32415, AT3G58310, AT5G37478, AT2G30940, AT5G38310, NAC069,
AT5G24318, AT4G37240, LCR45, DUR3, AT1G01100, AT5G14230, AT3G62070, ATCHR12, LBD10, GLL22, AT5G25310, AT4G15955, AT3G54310, RLP38, SAC8, MEE51, PUM11, AT1G34320, AT1G22630, AT1G50760, AT5G66053, AT3G57360, AT3G01630, AT3G20365, CDKE;1,
OEP80, AT3G55720, AT1G55000, AT3G12510, AT4G39970, AT1G51210, AT2G30690, AT5G09630, AT5G24940, HSFB4, AUD1, SYP41, AT1G54420, AT3G30540, AT4G11630, AT5G25170, AT5G10310, NDL3, YKT61, AT4G16650, AT3G26460, AT4G34420, LHB1B1, NIG, AT1G65810,
AT4G28450, AT1G79660, AT1G25275, AT5G45240, AT1G04810, AT5G60720, SPS2, AT3G17940, CPK5, AT1G17330, MYB106, VTE5, AT2G19780, AT3G58880, AAP8, AT4G13450, AT5G44150, PPC3, KNAT2, MYB5, AT3G60420, EDR1, AT5G43820, AT4G16442, AT3G22415,
AT3G45800, VPS35A, AT2G16050, AT1G64295, ACP2, AT5G57060, AT4G17085, AT1G22882, emb1427, AT5G17847, AT2G32750, AT5G41380, Phox4, BBD1, VLN4, AT2G02720, FLA8, cPT6, FH3, Hsp81.4, WRKY8, AT1G67640, AT5G22920, AT4G19450, GDU1,
AT5G14480, AT2G24350, AT4G23895, DES-1-LIKE, AT5G40060, AT1G26170, AT1G79170, UMAMIT14, ATSDI1, AT2G16575, GGPS2, emb2734, AT2G27229, AT1G60410, SRF3, AT1G65830, AT3G25577, AT5G45670, TRM22, AT3G47800, AT2G31040, AT2G20390, AT5G44390, AT1G62030, AT2G22930,
AT1G02080, AT5G54067, AT2G32487, AT2G37435, AT3G45950, AT5G38344, ADPG1, AT5G05070, PIP1C, TBL27, AT4G32390, AT2G16960, AT5G44040, PSD3, ET2, SCPL51, AT3G62336, PDCB5, AT1G25420, AT1G70380, AT3G19520, AT2G07750, AT1G05540, AT5G66600, AT3G02468,
GAUT15, AT4G20920, AT1G21090, AT1G31130, AT3G50730, GA1, UVI4-LIKE, CAF1, CUL4, bZIP48, AT1G20360, TT10, AT1G46912, AT4G24710, NFU4, ABCE1, AT5G16800, AT5G39600, AT3G44170, AT3G61898, TT16, ORTHL, AT1G75980, ADS1, AT5G23950,
AT4G22212, AT5G02910, CYP94B2, LecRK-I.9, XTH12, AT4G20820, AT3G04360, WRKY3, NUDT2, AT3G51140, AT1G20920, AT2G13500, AT5G45440, IPT9, AT2G39540, AT4G03450, GAMMA CA1, AT1G13605, HB34, AT1G62350, AT5G53340, AT1G35830, AT4G18680, TET14, AT4G19110,
AT5G47510, AT1G66300, AT5G24460, AL4, AT1G13640, PIRL9, AT3G20390, AT2G14070, AT1G72010, AT5G43400, AT5G59845, MAPKKK5, AT4G23500, AT3G06150, SPT, AT2G33006, GLIP5, AT1G69190, AT1G63750, AT4G32060, ZAT11, CAM4, AT2G42485, RHD3, AT4G38200,
PEL1, AT2G44210, AT1G56553, WDR5a, GTE8, ARGAH2, ATR1, AAPT2, AT4G20200, AT2G35280, AT1G21928, NIMIN1, TRN1, AT2G33940, SWP, IPT5, AT1G51035, AT1G68700, GXM3, TBL26, AT4G24265, IRT3, NET1A, AT3G11150, PRP4,
ABCG31, STK, AT3G25600, AT4G21870, CYP71B28, EMB2763, ILL5, AT4G34480, ALDH10A8, CYP81F2, AT4G23910, TAF5, AT3G03773, NF-YA1, LOG8, GLTP3, AT3G05440, AT5G26360, AT2G11462, AT5G44080, RRP41L, UCC3, AT1G30580, AT5G08240, MYB4,
AT3G21371, GATA6, AT4G17713, AT4G10290, MIR166b, AT5G61280, HAC5, AT3G19360, AT2G33490, TOP1ALPHA, KEA3, LECRKA4.1, AT1G18770, GAE5, SHR, AT3G03980, AT5G19257, ST4B, AT1G76965, AT3G01322, AT1G73325, DAR3, AT2G26800, KCS8, SESA2,
AT4G16500, LCR16, AT1G44120, AT1G60380, AT1G52320, CAT8, GEK1, ty2, AT4G26210, AT5G21060, MLS, HSFA3, AT1G71840, AT5G09461, AT5G56520, AT3G62790, AT5G09390, CRF11, TOC159, GH9B1, sks18, AT4G07825, AT1G32140, ARF6, ABCC10,
emb2742, AT5G42360, AT5G40040, AT2G42885, EXPB2, PGL1, AT3G01230, AT4G04985, AT4G08580, AT1G30700, AT3G50120, AT1G63110, BZO2H3, AT5G48500, AT1G68250, AT2G04220, AT2G15270, CCR2, SUMO3, PLC4, AT2G30430, AT5G49100, AT5G50340, NAK, AT3G55710,
AT5G13410, AT4G27480, MAP1B, SLD1, AT4G17900, PROPEP2, TIR1, AT1G73510, EXT4, AT5G16680, AGK2, AT5G41020, DIR1, UGP2, AT3G19235, 4CL1, AT4G02555, SPL9, AT3G17560, GRF3, SIP4, AT1G54775, AT2G33010, AT5G19270, AT3G19540,
EMB2773, ARF4, AT1G63820, DL1D, MYB37, AT3G53235, SMAP1, OTS2, GSR2, CKX1, GRV2, AT5G23405, PTR6, AT3G24860, AT4G16770, PMEAMT, AT5G58000, CXIP4, ABCB2, AT1G80520, FD3, IIL1, AT1G47820, AT2G04515, AT1G65780,
AT3G48860, iqd17, TGG2, AT1G08670, SRC2, AT2G47440, AT2G29628, CRK8, AT3G49350, AT4G34881, XTH4, CTL2, AT4G37880, AT2G36180, AT1G68552, CRR7, AT1G08180, AT2G34350, AT4G12870, AT5G08750, AT5G53490, AT3G19410, BTI3, AT2G41830, CRR28,
AT5G13070, AT1G11860, TIP3;1, AT1G78820, AT5G15320, DER1, AT4G36197, GDH2, AT3G02160, ASG5, AT1G04480, AT3G53820, EMB3123, ROPGEF2, NS1, AT5G51280, AT4G06534, BT3, AAE5, AT5G57565, AT2G42290, HDG3, POR, AT1G52900, AT2G16955,
FED A, AT1G67035, AT1G29540, GR-RBP2, AT2G29679, AT5G06670, PPC4, AT4G19480, AT2G01050, AT5G53020, AT1G57710, DHAR1, AT5G12236, QUA1, AT4G16765, AT4G23432, AT2G19150, LCR86, ROP2, AT1G07990, AT4G22860, SERK1, AT1G04555, HAM1, CNGC4,
AT3G25060, PCK1, RIPK, AT1G22080, GAMMA CA3, AT3G03626, AT5G62890, AT1G25300, AT5G06830, REV3, KUP9, NAC097, AT4G10010, AT5G18700, AT3G58260, AT1G01225, AT3G56010, CRK5, AT5G05180, IRX12, AT2G16380, AT5G11416, AT5G46310, AT3G44370, AT4G02830,
LYM3, AT2G25800, AT1G53039, ATS3, CLE17, AT2G42720, AT1G19430, BSK2, AT5G35405, AT2G24530, ATSAC1, MKP1, ESP, AT5G37010, AT4G29360, FLS5, AT4G33070, OZF2, AT5G02980, HA7, AT4G15770, AT3G58110, AT5G62240, MORF6, SPS1,
AT5G42140, AT3G52550, AT5G37530, VPS54, AT1G28304, AT2G14635, AT3G52030, AT4G16150, GPX6, AT5G48590, AT2G24830, AT3G07090, LBA1, AT2G19400, ARF19, GATL5, AT2G17880, AT4G33985, ELIP1, AT5G67290, AT1G50690, AT1G64610, UBC35, AT4G32990, D27,
cycp3;1, JMJ14, AT1G11220, AT3G15470, AATP1, AT3G30235, AT5G03580, AT3G07660, AT4G30180, HON5, ACX5, AT2G33000, AT2G23540, CRCK3, AT5G56370, MIR405b, AT3G18260, RR12, AT1G75090, AT5G38360, AT3G53965, INO, AT1G56610, AT5G56710, MNS2,
MIRO2, SAB, CRF7, AT3G14750, AT1G47780, AT5G56690, AT5G38260, CHX2, REM22, AT5G46560, AT2G19080, XRN2, NFU2, AT3G10035, OFP18, AT1G20590, AT3G52500, SPS3F, AGP16, HOL1, AT3G17950, VGD1, AT1G57660, AT5G08230, AT1G75800,
AT4G19570, PERK8, AT2G37200, AT1G62225, SAP7, ILR3, BUB3.1, AT5G59360, AT4G16141, AT2G01740, AT5G47660, SCRL20, AT4G28290, AT2G41060, AT5G66150, AT1G44890, SUC2, MIR156d, AT2G33300, AT4G28340, AT1G03200, TPPB, AT3G43550, AT2G18876, AT3G14760,
RABE1b, SRP3, AT1G43140, AT1G29110, MORF1, CRF3, AT4G13370, PDLP4, TUA3, PG1, GALT1, AT2G43310, AT2G14440, AT2G45780, AT4G35589, SBPASE, AT1G15760, AT5G50450, AT1G79720, AT4G29103, AT5G41420, AT1G76840, WIP3, CBSX6, AT2G20480,
SULTR3;5, AT2G04810, AT5G09370, AT3G03826, AT3G43220, RHM3, AT4G10190, AGL57, DCI1, AT3G11325, AT2G01070, AT4G15960, Phox1, AT3G62010, FOLB2, AT3G13435, AT2G15910, AT2G23650, CLE5, NET1B, AT3G03272, AT5G42910, AT5G10390, EIF4G, AT3G23450,
AT3G48185, AT1G34046, CID12, AT1G08230, AT4G37432, AT3G49796, AT3G44510, COR15A, CYP71A12, AT4G38690, ILR1, AT5G42840, AT3G24840, RSZ21, PYE, AT5G65900, PMSR3, CLE21, AT5G41675, COL4, NHL1, GRF9, SYP32, ABF1, CIPK4,
AT4G14720, AT5G44575, KT1, NAC103, AT5G42660, AT5G24210, TAT7, BGLU16, LUL3, TBL15, MC5, AT2G36170, AT5G60250, AT5G19210, GH3.1, AT1G10990, AT2G19220, TCP5, ABCC1, B160, AT1G63295, CLPX, AT1G71865, AT2G15695, KING1,
AT5G43390, DGL1, AT5G14495, AT5G58790, AT5G56390, AT3G57890, AT1G27750, pBRP2, AT4G23080, RLP2, AT3G22970, CYP706A6, AT1G67785, ATERDJ3A, AT5G52730, AT5G24593, AT3G30778, ARI14, FSD3, AT3G23750, HAF01, AT1G69460, AT5G01780, ENDO4, AT5G03452,
AT5G40630, AT4G17520, AGL23, U12, HCF101, AT3G03510, AT3G44783, AT3G26540, AT2G37960, AIL7, AT1G03982, AT3G50651, GAS41, AT5G50915, AT5G48040, MBD8, AT1G61920, BGAL4, AACT1, AT4G10210, TEX1, CSLC5, AT2G38630, AT5G64870, AT3G45400,
AT1G19600, AT5G47430, AT1G29952, AT3G55490, HB-2, AT3G19030, AT1G72160, AT1G09710, AT4G21580, AT1G76660, AT2G01480, CYP707A2, AT4G35080, AT4G33860, AT2G43018, AAT, LRS1, ABCB7, WRKY2, PEI1, ZIP12, AT4G17080, AT3G51670, AT2G47610, SBH1,
AT3G58050, AT2G30300, POLA2, MIR159c, AT5G26260, AT1G06440, NTF2B, AT5G40310, WRKY32, MKK8, BPS3, AT3G07760, ABCA2, AT4G37190, RPP13, AT3G17060, AT4G37900, AT5G24620, RAD23D, IQD25, AT1G22767, AT1G01355, MYB70, MIR166a, AT1G75900,
AT3G21210, Erv1, AT5G53800, AT3G14200, CCR1, AT1G54410, CYCT1;3, AT1G70782, TSF, AT5G06730, AT5G12400, AT5G10570, AT5G61100, AT3G43900, CYCD6;1, TCL2, AT3G02242, GH9B14, AT3G47000, AT5G62610, ETO1, AT4G30060, EOL1, AT1G69828, AT3G26742,
HIR1, SOS2, AT1G01710, BBX15, RD28, AT3G23633, AT1G21320, emb1138, AT3G11800, emb1692, AT1G22040, AT1G35210, AT1G30130, MIOX2, AT3G54270, AT4G19650, AT3G13980, ZAT, ZF2, AT4G17960, AT4G21880, AT3G13370, AT1G53935, GPAT6, AT3G28899,
CLE2, GA20OX4, AT1G62060, AT3G51640, AT3G25580, HCF164, AT2G16881, AT2G46890, RNR2A, CYP77B1, AT4G23880, AT5G17630, AT1G31660, TRM19, AT1G48460, PAO2, AT5G35610, AT5G38370, PDE331, AT5G50220, AUG6, AT1G03935, AT1G53420, AT1G22060, AT3G45210,
AT4G02900, AT3G44150, MIR167d, AT3G27470, AT3G30230, AT5G07080, AT5G23970, AT2G36720, AT3G46430, OFP9, AT1G50603, AT4G37030, ARF14, AT5G44760, AT1G49475, AT2G14880, DEG1, RABA1f, AT3G50050, AT4G26990, AT3G07910, ORP1A, MMZ1, AT1G02305, NAC011,
LCR24, AT1G04680, c-NAD-MDH3, PIP3, AT5G48960, AL7, AT2G26940, COPT3, SUB1, AT2G44580, AT3G06270, AT4G19865, AT1G30925, AT5G62350, AT4G13590, NRPD4, AT1G27900, ROC4, PIP5K2, PMEPCRA, AVA-P4, XI-I, AT3G26890, AT4G27850, AT5G09755,
AT2G04520, AT1G21440, bHLH093, AT5G01849, AT3G04930, AT4G05430, AT1G77460, SRF7, AT5G35100, AT2G02890, AT1G32250, URO, SK3, AT5G40660, AT3G20650, AT4G39190, AT5G21222, PYL10, AT3G17800, RLK, AT1G59675, CRF9, AT4G13650, AT1G50580, AT1G05290,
KLCR2, AT1G25400, AT4G31420, AT2G35680, IMPA-8, EHD1, EME1A, AT2G25310, AT5G37400, G6PD1, AT2G14700, AT5G07400, MES4, AT3G27100, ATRER1A, AT2G18090, AT5G53144, CYP709B3, AT1G17150, AT2G29340, AT5G05365, UBC4, AT3G53990, AT5G42330, AT2G20616,
KIN11, AAR3, ARK3, ASN1, AT1G07930, AT3G52240, AT1G55820, HB53, AT2G32020, MORF3, PDH-E1 BETA, AT3G29230, VPS35C, AT3G25750, MIR447b, DAYSLEEPER, EDR2, HAM2, AT1G61280, AT3G30730, AT2G20619, AT2G46250, SLP3, GDI, CRF12,
AT1G21950, MSS3, AT3G08890, scpl38, RBL14, BMY2, AT1G43580, AT4G08510, AT4G24565, EXT3, BZIP27, CSLG2, NPQ6, AT3G21380, AT4G36600, AT1G64340, ABCB1, AT3G45680, AT5G20640, AGP2, AT5G48490, PIR121, CYP79F1, IMD2, AT3G26450,
AT2G01410, AT2G34585, AT2G16200, AT3G59415, AT4G33940, AT1G13607, DEG3, AT5G36000, AT5MAT, GC1, AT1G23149, AT2G45340, RALFL5, AT3G58250, NAC050, PDIL1-1, AT5G25265, LPP3, AT1G75070, ACI1, AT3G49307, RHB1A, AT4G14620, DRP4A, AT5G53570,
scpl20, AT3G24510, AT2G44020, AT5G54710, AT1G05970, AT2G28540, AT3G06160, AT5G26090, ARF10, TBL45, AGL102, UBP3, AT5G63170, AT3G22810, SYN2, AT2G15830, AT3G13224, AT3G51390, AT3G24230, AT1G63070, MTA, AT1G67880, AT4G34975, PBS1, AT5G19720,
AT3G24210, PHV, SPL4, PAB2, EDA40, LBO1, AT3G04850, AT5G34930, CCC1, AT3G10590, AT1G17665, AT1G73810, DRNL, LAC12, AT4G23670, AT3G25610, HCEF1, AT4G23520, AT5G03837, AT2G47410, SCPL7, APR2, CCS, NAC3, AT1G04800,
PRXCB, AT4G13261, AT3G44190, AT1G24650, AT5G45470, AT5G40275, UBP20, AT5G22810, RKD5, AT5G03450, AT2G37130, AT2G02900, SGF29a, AT1G04470, AT4G39930, AT4G15080, AT5G50060, ATXR5, AT5G41760, AT3G11960, BCAT4, IPT6, AT2G18220, MIR845b, AT4G30250,
AT1G47410, ATHB54, AT2G44430, AT4G37920, ADT4, ATK5, DI21, AT1G23270, AT1G05770, AT3G61920, PLDP2, AT1G79390, CNGC7, THE1, AT4G11930, AT5G61530, AT2G07310, AT4G06744, AT3G44850, AT3G28500, WRKY41, AT1G35255, EGY1, AT3G48940, AT1G20500,
NUP155, NAC004, AT5G44490, CYP98A3, AT1G69150, ABCD1, ATM2, AT5G52020, AT5G63180, AT1G13730, AT1G60300, AT1G15370, RAP2.4, AT2G35090, SUN1, ALE1, AT3G23020, AT4G16835, AT1G32760, AT4G08460, AT1G06320, AT5G35160, bZIP7, AT1G22140, VPS34,
RIC7, AT2G22955, OST1, NDC1, CPSF100, AT1G31840, AT1G52700, WIH3, AT5G06380, AT2G34610, AT4G10470, NIP4;1, AT5G41490, APG7, ALKBH2, AT5G22620, AT3G58300, AT1G47680, CYP96A15, AT5G07572, AT5G15780, MLO12, AT5G09540, SE, MK,
AT5G03100, IAA15, AT1G20480, AT1G34418, AT5G41580, AT4G12890, AT2G47830, XIH, PUP5, AT1G25370, AT3G45955, GC2, AT4G11570, AT2G29800, 4CL8, UGT75B2, AT3G55590, AT3G16650, AT5G25820, AT3G32920, GMI1, AT1G32980, TCH4, AT4G05080, AT2G37520,
AT1G48730, AT1G34392, AT2G43300, PMAT1, AT1G30710, AT4G39060, AT2G45460, AT4G27700, CKS, AT2G30270, RHS16, AT5G17510, ABCG42, AT5G63390, AT1G67410, ENODL14, CRF4, NAC052, DDI1, AT2G42040, AT2G25910, MSI3, AT1G20735, AT3G20890, AT1G11120,
AT1G62510, AT1G08910, AT5G27330, MTO1, AT1G20530, LEC1, AT3G59570, AT5G43830, AT5G50150, AT3G49630, CIA2, AT4G18320, AT5G09460, AT3G13223, CYP81D5, AT2G33520, emb1129, AT1G01320, AT1G57650, ATG18H, AT2G41930, AAE2, PSBQ-2, AT1G70500, bZIP44,
AT3G08620

Family: Trihelix
Product: Homeodomain-like superfamily protein
GEO sample: GSM1925674
